GO term: response to differentiation-inducing factor 1
Species: Canis lupus familiaris
Database: Gene Ontology annotations
Description: Any process that results in a change in state or activity of a cell or an organism (in terms of movement, secretion, enzyme production, gene expression, etc.) as a result of a 1-(3,5-dichloro-2,6-dihydroxy-4-methoxyphenyl)hexan-1-one stimulus.
Identifier: GO:1903013
Synonyms: response to 1-(3,5-dichloro-2,6-dihydroxy-4-methoxyphenyl)hexan-1-one
Parent terms: is a response to ether; is a response to ketone
Aspect: biological process
Evidence codes: IEA electronic annotation

Genes annotated directly (1):
- EEF2K (eukaryotic elongation factor 2 kinase): involved in, IEA
